Organism: Drosophila melanogaster
Source: Gene Ontology annotations
Aspect: biological process
Evidence codes: IBA biological aspect of ancestor; IEA electronic annotation; TAS traceable author statement

Genes annotated directly (1):
- GlnRS: involved in, TAS PMID:26761199; IEA; IBA

GO term: glutaminyl-tRNA aminoacylation
The process of coupling glutamine to glutaminyl-tRNA, catalyzed by glutaminyl-tRNA synthetase. The glutaminyl-tRNA synthetase is a class-I synthetase. The activated amino acid is transferred to the 2'-OH group of a glutamine-accetping tRNA. The 2'-O-aminoacyl-tRNA will ultimately migrate to the 3' position via transesterification.
Identifier: GO:0006425
Parent terms: is a tRNA aminoacylation for protein translation
